# CANTHIN-6-ONE

Organism: Homo sapiens
Source: Probes & Drugs

Targets (16):
- GABRA1 (gamma-aminobutyric acid type A receptor subunit alpha1): biochemical pActivity 5.0
- GABRA2 (gamma-aminobutyric acid type A receptor subunit alpha2): biochemical pActivity 5.0
- GABRA3 (gamma-aminobutyric acid type A receptor subunit alpha3): biochemical pActivity 5.0
- GABRA4 (gamma-aminobutyric acid type A receptor subunit alpha4): biochemical pActivity 5.0
- GABRA5 (gamma-aminobutyric acid type A receptor subunit alpha5): biochemical pActivity 5.0
- GABRA6 (gamma-aminobutyric acid type A receptor subunit alpha6): biochemical pActivity 5.0
- GABRB1 (gamma-aminobutyric acid type A receptor subunit beta1): biochemical pActivity 5.0
- GABRB2 (gamma-aminobutyric acid type A receptor subunit beta2): biochemical pActivity 5.0
- GABRB3 (gamma-aminobutyric acid type A receptor subunit beta3): biochemical pActivity 5.0
- GABRD (gamma-aminobutyric acid type A receptor subunit delta): biochemical pActivity 5.0
- GABRE (gamma-aminobutyric acid type A receptor subunit epsilon): biochemical pActivity 5.0
- GABRG1 (gamma-aminobutyric acid type A receptor subunit gamma1): biochemical pActivity 5.0
- GABRG2 (gamma-aminobutyric acid type A receptor subunit gamma2): biochemical pActivity 5.0
- GABRG3 (gamma-aminobutyric acid type A receptor subunit gamma3): biochemical pActivity 5.0
- GABRP (gamma-aminobutyric acid type A receptor subunit pi): biochemical pActivity 5.0
- GABRQ (gamma-aminobutyric acid type A receptor subunit theta): biochemical pActivity 5.0
